definitive hemopoiesis (GO:0060216)
Danio rerio, FishEnrichr library GO Biological Process 2018

Set type: genes annotated to a Gene Ontology biological process

Genes (51):
kri1, rpl22l1, mycb, sf3b1, metap2b, meis1b, gfi1b, tal1, tp53, smarcc1a, hsp70l, smarcd1, gata2b, camk4, hoxd4a, myef2, tfec, mbd6, sumo1, mbd3b, gar1, myb, dkc1, naca, sae1,
runx1, dnmt1, pbx1a, angptl1a, sox32, nol9, ube2ia, topbp1, csf3r, rps24, scml4, angptl2b, haus3, sumo2b, cebpa, smyd5, npas4l, drc9, gpr183a, hdac6, znf574, ddx46, ube2ib, eaf1, sumo3a,
cpsf1
